# dystrophin-associated glycoprotein complex

Organism: Xenopus laevis
Source: Gene Ontology annotations
Aspect: cellular component
Evidence codes: IEA electronic annotation

A multiprotein complex that forms a strong mechanical link between the cytoskeleton and extracellular matrix; typical of, but not confined to, muscle cells. The complex is composed of transmembrane, cytoplasmic, and extracellular proteins, including dystrophin, sarcoglycans, dystroglycan, dystrobrevins, syntrophins, sarcospan, caveolin-3, and NO synthase.

Genes annotated directly (3):
- dag1.S (dystroglycan 1 S homeolog): part of, IEA
- dag1.L (dystroglycan 1 L homeolog): part of, IEA
- sspn.S (sarcospan S homeolog): part of, IEA

Further genes annotated to more specific terms (11):
sgca.L sgcb.L sgcb.S sgcd.L sgce.S sgcg.L sgcg.S sgcz.L sgcz.S sntg1.L sntg2.L

Identifier: GO:0016010
Synonyms: DGC; dystrophin glycoprotein complex
Parent terms: is a glycoprotein complex; is a plasma membrane protein complex
Child terms with annotated genes: dystroglycan complex (9); syntrophin complex (2)
